# racemase and epimerase activity, acting on carbohydrates and derivatives

Organism: Xenopus tropicalis
Source: Gene Ontology annotations
Aspect: molecular function
Evidence codes: IEA electronic annotation

Catalysis of a reaction that alters the configuration of one or more chiral centers in a carbohydrate molecule.

Genes annotated directly (1):
- rpe (ribulose-5-phosphate-3-epimerase): enables, IEA

Further genes annotated to more specific terms (7):
dse, dsel, gale, galm, glce, gne, renbp

Identifier: GO:0016857
Parent terms: is a racemase and epimerase activity
Child terms with annotated genes: UDP-N-acetylglucosamine 4-epimerase activity (1); UDP-glucose 4-epimerase activity (1); aldose 1-epimerase activity (1); D-ribulose-phosphate 3-epimerase activity (1); UDP-N-acetylglucosamine 2-epimerase activity (1); heparosan-N-sulfate-glucuronate 5-epimerase activity (1); chondroitin-glucuronate 5-epimerase activity (2); N-acylglucosamine 2-epimerase activity (1)
